# mitochondrial DNA depletion syndrome 3

Organism: Homo sapiens
Source: Rat Genome Database disease ontology annotations
Evidence codes: IAGP association of genotype and phenotype; ISO sequence orthology; ISS sequence or structural similarity

A mitochondrial DNA depletion syndrome that is characterized by onset in infancy of progressive liver failure and neurologic abnormalities, hypoglycemia, and increased lactate in body fluids, and has material basis in autosomal recessive inheritance of homozygous or compound heterozygous mutation in the deoxyguanosine kinase gene on chromosome 2p13.

Genes annotated directly (2):
- DGUOK (deoxyguanosine kinase): IAGP from ClinVar; IAGP from OMIM; IAGP from ClinVar PMID:11687800; 9 more
- MPV17 (mitochondrial inner membrane protein MPV17): ISS from MouseDO

Identifier: DOID:0080121
Synonyms: mitochondrial DNA depletion syndrome 3 (hepatocerebral type); mitochondrial DNA depletion syndrome 3, hepatocerebral; MTDPS3
Parent terms: is a autosomal recessive disease; is a mitochondrial DNA depletion syndrome; is a hepatic encephalopathy
